# Colonic Polyps

Organism: Rattus norvegicus
Source: Rat Genome Database disease ontology annotations
Evidence codes: IMP mutant phenotype; ISO sequence orthology

Discrete tissue masses that protrude into the lumen of the COLON. These POLYPS are connected to the wall of the colon either by a stalk, pedunculus, or by a broad base.

Genes annotated directly (13):
- Alox5 (arachidonate 5-lipoxygenase): ISO from CTD PMID:18927292
- Apc (APC regulator of WNT signaling pathway): IMP PMID:17360473; ISO from CTD PMID:23852423
- Apc<Pirc>: IMP PMID:17360473
- Cyp24a1 (cytochrome P450, family 24, subfamily a, polypeptide 1): susceptibility, ISO PMID:28811712
- Ghr (growth hormone receptor): ISO PMID:19864451
- Hdac2 (histone deacetylase 2): ISO PMID:19010907 | treatment, IMP PMID:24218540
- Ilk (integrin-linked kinase): ISO from CTD PMID:11593435
- Mir155 (microRNA 155): ISO PMID:26744471
- Myd88 (MYD88, innate immune signal transduction adaptor): ISO PMID:20624890
- Pms1 (PMS1 homolog 1, mismatch repair system component): ISO from ClinVar PMID:25637381
- Pms2 (PMS1 homolog 2, mismatch repair system component): ISO from ClinVar PMID:19479271
- Sema4a (semaphorin 4A): ISO from ClinVar PMID:25637381
- Trpm7 (transient receptor potential cation channel, subfamily M, member 7): ISO from CTD PMID:17823441

Identifier: DOID:9004271
Synonyms: Colonic Polyp; COLON POLYPS
Parent terms: is a Intestinal Polyps
